Organism: Rattus norvegicus
Source: Rat Genome Database disease ontology annotations
Evidence codes: ISO sequence orthology

Genes annotated directly (1):
- Tbx22 (T-box transcription factor 22): ISO from CTD; ISO from OMIM; ISO from ClinVar PMID:14729838

Disease: Abruzzo-Erickson syndrome
A syndrome characterized by cleft palate, coloboma, hypospadias, deafness, short stature, and radial synostosis that has material basis in hemizygous mutation in the TBX22 gene on chromosome Xq21.1.
Identifier: DOID:0111826
Synonyms: ABERS; Charge-Like Syndrome, X-Linked; cleft palate-coloboma-deafness syndrome
Parent terms: is a X-linked monogenic disease; is a syndrome; is a Conductive Hearing Loss; is a Maxillofacial Abnormalities; is a Congenital Limb Deformities
